Organism: Homo sapiens
Source: DIANA-TarBase v9 (part 2 of 2)

Targets supported by HITS-CLIP, Microarrays, PAR-CLIP, continued:
- PSMD12 (proteasome 26S subunit, non-ATPase 12)
- ERN1 (endoplasmic reticulum to nucleus signaling 1)
- SGMS1 (sphingomyelin synthase 1)
- RAP1A (RAP1A, member of RAS oncogene family)
- RNF139 (ring finger protein 139)
- TMEM64 (transmembrane protein 64)
- GNPNAT1 (glucosamine-phosphate N-acetyltransferase 1)
- VPS36 (vacuolar protein sorting 36 homolog)
- OCLN (occludin)
- PIK3R3 (phosphoinositide-3-kinase regulatory subunit 3)
- CCDC47 (coiled-coil domain containing 47)
- PIP4K2A (phosphatidylinositol-5-phosphate 4-kinase type 2 alpha)
- H2BC10 (H2B clustered histone 10)
- CALCR (calcitonin receptor)

Targets supported by HITS-CLIP, Microarrays, PAR-CLIP, qCLASH (1):
CCND1

Targets supported by HITS-CLIP, PAR-CLIP (843):
NLN WWTR1 PMEPA1 ETV5 NUP98 ARAP2 ZFAND5 ALDH3A2 FUBP1 SH3GLB1 TMEM167A KLF3 NFAT5 YWHAE ERGIC2 SETD1B FRMD6 UBE2W SPRY2 TSPAN14 CELF1 ATP8B2 PTGFRN MED13L IPO5
DHX16 BTBD7 TIGAR ZBTB6 FOXJ3 CERS6 STRBP PIGW HPS3 NCOA7 PUM2 JMY TRIB1 ZNF12 SLC39A14 ZMYM2 KLF7 NIPBL NIFK HSPA4 C18orf54 NR3C1 ZNF770 ECE1 ENC1
SMARCA5 MAP3K7 SLC25A16 ITGB8 EP300 SMG1 ARPP19 XPO1 DPY19L4 COX20 C5orf24 PRRC1 IGSF3 TMEM170A RPRD2 CHMP5 SKI GLUL G3BP1 RICTOR STAU1 ADAM10 FZD6 VTA1 G2E3
HOMER1 ZBTB34 SLC5A3 FGF13 UBXN2B SP4 KYAT3 MBLAC2 CDK19 RPL5 RAB12 ATP7A RCC2 RELCH CDC7 PEX19 PDE4B DSG2 MYC AXL SPATA13 LPP DOCK4 FAM8A1 ZNF711
PTBP1 RPL38 FAM111B HIVEP2 ATP6AP2 PHLDB2 SP1 SMCHD1 EPCAM SOCS5 PELI1 SMAD2 SMIM13 RARG SMAP1 DCP2 ARID5B ZC3H8 ALG10B RSF1 CTNNB1 WDFY3 PPWD1 FOXC1 SF3B1
NAA15 NUMB GTF3C4 PCGF5 IRGQ LGR4 MIDN TMEM47 CEP350 ZNF618 POM121C MRPL42 HNRNPA1 GULP1 DYNC1LI2 PUS7L HYCC2 USP14 TMEM181 UBE2D1 RBM26 CALU SLC35A5 MAP7D3 FAM135A
CDK8 MEX3B NDC1 TMEM192 UTRN DDX21 PREPL USP31 EDEM3 CSE1L PGM2L1 SELENOK CHTOP RGL1 DUSP11 KPNB1 PDCD10 TRPC1 CNIH1 EFR3A ZNF431 TOMM70 SPTLC1 AVL9 TOR1AIP2
PTAR1 ZUP1 RALGAPB MOB4 ANKIB1 STAM TNFSF9 SLAIN2 MMGT1 SRSF11 ZBTB43 PPIL4 SLC1A1 CDC42SE2 SGMS2 TWF1 SLC16A7 ABHD18 CD274 TGFB2 MAML1 BMF NAA16 KIF1B HAPSTR1
GATAD2B GSK3B MYO5A CDC27 NKTR KRIT1 AFTPH RAD21 LOC128125822 WDR43 ABCD2 ZBTB7A CSNK1G3 BZW1 ABL2 LAMTOR3 PPP2R5E TMSB10 ZNF462 RAB3IP GTF2A1 CCT8 ZC2HC1A ZSWIM6 STBD1
SMAD5 VPS50 ZC3H12C CBX4 STK38L MYT1L RGMB ANKRD44 PNRC1 ZNF569 BCL6 NAPEPLD FAR1 ZBTB11 PLEKHA3 ZNF674 DCK ELOVL7 SKIL ZNF260 AGO2 FBXO36 CSNK2A1 RANBP9 PPP1CB
HMGCS1 NUDT5 CMSS1 EIF4G2 PAPOLA ZCCHC14 DCTN4 ARPC5 SLC71A1 SNX12 ANXA2 KBTBD6 PPP4R3B CASP3 KANK2 LAMC1 CD9 SLC25A5 TMEM33 RAB8B TCAIM SBNO1 RAC1 ZFP91 ABHD2
RAB5B EXOC5 ATP6V1G1 DESI1 SOX4 RNF44 EPM2AIP1 ERCC6 PIK3R1 ZNF106 SRSF1 RAB7A SEC23B MBNL1 CERS5 ZNF639 ZCCHC2 FBXO11 IL6ST CCDC88A RALA PANK3 GMPS MMS22L CAPRIN1
EPC1 PPAT PPM1A ABCF2 CXXC5 UBQLN1 CCNT2 SDCBP SEC31A KIF1C TEAD1 BIRC3 HNRNPF BMPR2 HNRNPR POFUT3 PALS1 RO60 SCML1 OXR1 PIK3CA EIF3A PALM2AKAP2 ZNF226 TMEM170B
LMNB1 PIAS1 SCD TAF3 ENSG00000260272 LMO4 FKBP14 SETD2 NEK7 SRGN TBK1 RPE EIF2AK1 FBXO28 MSL2 KDM7A CHD9 CCNE2 CASK PRKD3 PTEN CALM1 PBX1 SLC38A1 UBN2
SYT14 GABARAPL2 AFF4 CLOCK FNDC3B POLR1F NLGN1 GPR180 CAMSAP2 TMED8 IDI1 RBM15 MAPK8 SERINC3 INSIG2 WLS ABCE1 RIF1 EIF2S3 DCAF1 STIP1 NUP188 B4GALT6 FZD3 RIOX2
CEBPG STARD13 CEBPB NUDT21 ARPC2 TMEM144 PCBP1 NCKAP1 NF1 KPNA5 CBLL1 SELENOT SKP2 ACSL4 TGFBRAP1 ZHX1 C18orf32 ZFYVE16 MIER3 KRAS CTNND1 ATF2 LTN1 KIAA1586 NSD3
TRMT112 UBE2G1 ROCK1 PABPC1 CRTAP TMEM41B TOP1 RBM12 BDP1 CAB39 NRP1 PRKACB CD2AP SECISBP2L SAP30L OCRL RLIM GRAMD1A UBE4A VPS13D MCFD2 MTRR ENSG00000254692 SLIRP PTGES3
SOCS7 AP1S2 EVI5 PABIR1 GABRG1 PSAP VLDLR NAB1 PTPN11 XRN1 SLTM NUP50 RDX RBM25 GOPC TRAM1 IREB2 PSD3 YOD1 RNF217 RBMXL1 PKIA FNBP1L PRPF40A GXYLT1
EPC2 SLC41A2 NIBAN2 C5orf15 GLG1 CUL3 SEC23A PLEKHB2 ABCC5 MORC3 KIAA1958 BMP2 RAB3GAP2 MAP3K2 USP24 PDE12 CRIM1 AP2B1 CCT5 RPL27 LPIN1 HEG1 CANX KTN1 AHCTF1
DDX52 NUP160 PRDX3 LATS1 AASDHPPT EXTL3 DENND6A DPP8 SMARCA2 COPS2 CREBRF ZBTB33 SYNGR2 ARID2 MYCBP2 RDH10 ZNF644 TNPO1 ANLN HAT1 SCAF4 MRPS10 GLO1 SRSF7 YWHAG
SRPK2 ANKRD17 DBT SLC10A7 ZFC3H1 DYRK2 HNRNPD POLR1B PDZD8 MTMR3 IDH1 EPHX1 ANKFY1 NIN ZNF384 SLC35A3 SWAP70 NUS1 ARHGAP29 KBTBD7 WDR26 KMT2D ZNF253 UBA6 TAF5L
CDK1 PLAG1 ANO6 DHX36 SNTB2 UBE2G2 TSC22D2 SNX16 ZNF445 SLC2A3 TOGARAM1 DYNC1H1 SYNCRIP MTR DHX15 CPEB3 SESN3 BICD2 ZNF652 RBM15B CTSA TWSG1 ACTR10 PNO1 HS2ST1
KRCC1 SAV1 SUPT16H DR1 UBE2J1 PRDM2 NBEAL1 OSBPL11 JAK2 LPGAT1 ASCC3 BMP2K GRK2 TRIM35 ACTR3 LCOR HCFC2 FASTKD5 GALNT2 ACSL3 KMT2C LNPEP SC5D NPLOC4 MCMBP
MEF2D HSPA13 METAP1 CPOX SRSF10 RFX7 TNFAIP3 DST CHD7 SPTSSB MKLN1 UBE2K MEGF9 MIER1 THSD4 CILK1 LIN7C CNOT6 ARL4A IRS2 DENND5B WASHC4 API5 DIP2C ZNF236
SLC25A46 SREK1 N4BP2L2 SOS1 EEA1 USP47 STAU2 LHFPL2 ACLY SF3A3 FAT1 STXBP5 AKAP9 FMNL3 MTMR1 ZNF121 PTPN4 ATP1B1 ZNF281 LARP4 FAT4 ZNF175 SPRED1 TRA2A RP2
DNAJB14 ACVR2B ZNF92 RBAK PRTG TFDP2 DSTYK HACD2 XRCC5 PHRF1 HGF RFK FOXO3 YME1L1 PCDHA9 RBSN GMFB RUNDC1 OGDH KPNA1 TET3 PURA MRPL15 ZNF827 HIPK2
MARK1 EPB41L2 USP1 SAMD8 KLF6 FERMT1 MYO10 L2HGDH MZT1 MET ATP11A NKRF BMAL2 HMGXB4 CCNI ATF7IP CHIC1 PPP4R2 ALDH9A1 MED6 ICE1 ZBTB20 SUGT1 PIKFYVE RAB11FIP2
EIF5 DLC1 PPTC7 NFIX PEAK1 ODC1 KIF20A RREB1 ARFGEF3 EYA1 SNU13 CEBPZ BRWD3 SERPINH1 STX12 PCF11 BRAF ZC3H7B EIF5B POGK ZMYND11 NAA25 KIF5B RAB21 QKI
PHIP SLC25A36 PLOD2 SPPL3 TRPS1 HNRNPDL DHX29 FBXL4 CDK6 CLINT1 PALS2 ZBED6 BUB3 ZC3H13 ARF3 PRKDC CHD1 TNRC6B THAP2 PTCH1 BIRC6 HSD17B12 FECH WDR20 ARHGAP5
PGRMC1 LARP4B MTRFR ANKRD12 USP34 TRAPPC8 CSNK1A1 OTUD6B LATS2 RGS1 GATA3 WAPL AMOTL1 GGNBP2 SPG11 BTBD3 ZNF626 PARP8 FNDC3A STRN PPP4R3A CNST SPTBN1 ENAH OTULIN
SNX18 REV1 MACF1 SMARCAD1 MLEC SLC71A2 CCND2 PIGM HELZ SPEN CARNMT1 ZNF383 MED15 SLC7A11 PIGK ZNF292 BRD7 RRM2B IKZF4 SMC4 FBXO30 TBCE MOB1A ZNF451 ELL2
PUM1 IRF2BP2 EPAS1 ATP6V1B2 MEF2A AGPAT5 SUCO SEL1L FNIP1 MED28 ARFGEF1 ACTN1 NEUROG2 EPDR1 N4BP2 CTCF U2SURP XPOT NET1 ADIPOR1 CEP120 PPIG GPAT4 NHLRC2 OSBPL8
GLCCI1 RORA PHF10 BLTP1 CFL2 LTV1 ANKRD49 AGGF1 PANX1 ATP11B NCOA6 EIF4E PRRC2C USP8 HELLS PTPRK WDR89 ASAP1 VCPIP1 CLCN3 FIP1L1 EMC6 ACAP2 MGA RBMS2
YTHDF3 ATP2C1 ARHGAP42 TMEM39A ADNP VEZF1 MYBL1 ATRX PSME4 NANP RYBP ANKRD13C LRRC8D RNF146 RAPGEF1 FEM1C TAOK1 AKAP11

Targets supported by HITS-CLIP, PAR-CLIP, qCLASH (21):
GRPEL2, TGFA, ADAM9, MT-ATP8, SLC25A3, MT-ND4, LRRC58, EIF4A2, DUSP6, MDM2, PRKCE, MT-ND4L, SEMA7A, UHMK1, DMD, TXNRD1, NOTCH1, PTBP3, MT-ND1, STK4, ACTN4

Targets supported by HITS-CLIP, qCLASH (15):
AMD1, CENPC, CMTM4, DCAF5, DIAPH2, DMXL2, IPO8, LYPLA1, MT-CO1, NBAS, PMAIP1, TNFRSF10B, UGCG, YTHDC1, ZFP36

Targets supported by Luciferase Reporter Assay (1):
- SRCIN1 (SRC kinase signaling inhibitor 1)

Targets supported by Luciferase Reporter Assay, PAR-CLIP (1):
- GADD45A (growth arrest and DNA damage inducible alpha)

Targets supported by Microarrays (1036):
A4GALT, AAGAB, AAMDC, AARD, ABCA12, ABCC8, ABHD16A, ACBD5, ACCS, ACOT4, ACSS3, ACTR3C, ADCY1, ADIRF, ADPRHL1, ADRM1, AGMAT, AGPAT3, AGR2, AGR3, AK7, AKR1E2, ALDH4A1, ALDH5A1, ALDOC,
ALG1, ALG1L1P, AMZ1, ANGPTL4, ANK3, ANKRD18B, ANKRD23, ANKRD35, ANKRD39, ANKRD50, AP1G2, AP1M2, AP4B1, AP5S1, AP5Z1, APIP, APOBEC3B, APPBP2, APPL2, ARFGAP1, ARHGAP4, ARHGAP8, ARHGEF10L, ARHGEF16, ARHGEF19,
ARHGEF26, ARHGEF35, ARHGEF5, ARL1, ARMCX1, ARMCX5, ARPC1B, ARRB1, ASCL1, ASPHD1, ASS1, ATF5, ATF7IP2, ATG16L2, ATIC, ATOSA, ATP2A3, ATP2C2, ATP5MG, ATP6AP1, ATP8B1, ATP9A, AVEN, AVPI1, B3GNT3,
BAG1, BAHD1, BAIAP2L1, BASP1, BBLN, BBS4, BCAS2, BCAS3, BCDIN3D, BCORL1, BDH1, BDKRB2, BFSP1, BICDL2, BIK, BLNK, BLVRB, BMP4, BMP5, BOK, BOLA2, BRINP2, BSPRY, BTD, C11orf52,
C12orf60, C14orf93, C17orf58, C17orf67, C1orf53, C2CD4B, C2orf15, C3orf52, C6orf141, C6orf47, C8orf76, CA4, CA5B, CABLES1, CABYR, CALHM2, CALHM6, CAMP, CAMSAP3, CAPG, CARD14, CASKIN2, CBFA2T3, CCDC120, CCDC122,
CCDC170, CCDC22, CCDC32, CCDC74B, CCDC78, CCL28, CCN5, CD24, CD55, CDC42SE1, CDH18, CDH24, CDH3, CDIPT, CDK5RAP3, CDKN2C, CELSR1, CENPBD1P, CENPV, CEP95, CERS4, CFAP36, CGAS, CHFR, CHMP4A,
CIAO1, CIB3, CITED4, CLDN3, CLEC11A, CLIC3, CLMB, CLPSL2, CMBL, CNFN, CNNM3, CNNM4, COIL, COL11A2, COL16A1, COL18A1, COMMD3, COMTD1, COP1, COPZ2, COX14, COX7B2, CPAMD8, CPE, CPLX3,
CPM, CPPED1, CRACDL, CRB3, CREB3L4, CRIP1, CRISP2, CRLF1, CRYL1, CSRP1, CST3, CSTA, CSTF2, CT45A5, CTAGE6, CTPS2, CTSD, CTSH, CTSZ, CUL7, CXCL12, CYB561, CYC1, CYP2J2, CYP4B1,
CYP4F11, DARS2, DCAF11, DCAF17, DCAF4, DCLRE1B, DCPH1, DDAH2, DDB2, DDR1, DDX20, DDX27, DDX43, DENND2C, DERL1, DHRS4, DHRS7, DHTKD1, DLG3, DMKN, DNAAF4, DNAJA4, DNAJC1, DNAJC12, DNAJC17,
DNASE1L1, DNASE2, DNMT3B, DNPH1, DOCK8-AS1, DOK7, DPAGT1, DPH6, DPM1, DPP3, DPY30, DRAM1, DRC12, DSCAM, DSCR8, DSP, DUS4L, DUSP13B, DUSP2, DYNLRB2, EAF2, EBAG9, ECHDC2, ECHDC3, EDN1,
EEF1A2, EEF1AKMT1, EFR3B, ELAPOR1, ELAPOR2, ELF3, ELL3, ELP5, EMB, EMC7, EME2, EMP2, EMX1, ENOSF1, ENOX2, ENPP1, ENTREP1, EOLA2, EPHX4, EPPK1, EPS8L2, ERVMER34-1, ESR1, ESRP1, EVL,
EVPL, EXO5, EXOSC4, F11R, FAAH2, FAHD1, FAM107B, FAM110C, FAM174B, FAM178B, FAM185A, FAM234B, FAM24B, FAM47E, FAM50B, FANCA, FAXDC2, FBXO16, FBXO4, FBXO6, FCHO1, FILIP1L, FLVCR2, FMO4, FMO5,
FNDC10, FRAS1, FRMD7, FTSJ3, FUCA1, FUOM, FUT1, FUT8, FXYD3, FZD4, GABPB1, GALK1, GALK2, GALT, GAN, GATD3, GBA1, GBP2, GCHFR, GDF11, GFRA1, GHR, GLRX2, GMIP, GMPPA,
GMPR2, GNG13, GNMT, GOLT1A, GON7, GPER1, GPR143, GPR160, GPR87, GPRC5C, GPX3, GRB14, GRB2, GREB1, GRIN2D, GRN, GRTP1, GSC, GSTA2, GSTZ1, GTF2H2C, H1-2, H2AC11, H2AC14, H2AC17,
H2AC20, H2AC25, H2AC4, H2AC7, H2AC8, H2BC12, H2BC14, H2BC17, H2BC21, H2BC26, H2BC3, H2BC4, H2BC5, H2BC6, H2BC8, H2BC9, H3-5, H3C15, H3C8, H4C15, H4C6, H4C9, HACD1, HAUS1, HDDC3,
HDGFL3, HEATR6, HEBP1, HECW2, HEYL, HINFP, HIP1R, HLA-DMA, HLA-DRB1, HLA-DRB5, HMGCLL1, HOMER2, HOOK2, HSBP1L1, HSD17B6, HSD17B8, HSH2D, HYI, HYKK, HYLS1, ICAM1, ICAM3, IDH2, IDH3G, IDNK,
IFI27, IFI44, IFT46, IGDCC3, IGSF9, IL20RA, IL27RA, IL4R, INHA, INHBB, INO80C, INPP4B, INPPL1, INTS2, INTS6L, IPO4, IQCC, IQCN, IRAK4, IRF6, IRF9, IRX5, ISCU, ISG20, ITPR3,
JAG2, JHY, JPH3, JUP, KCNE4, KCNJ3, KCNK5, KCNK6, KCNMB3, KCNV2, KCTD3, KIAA0040, KICS2, KIF16B, KIF26A, KIFC2, KIN, KLB, KLHDC9, KLHL35, KLK12, KLRG2, KRABD5, KRT33A, LAGE3,
LAMA3, LAPTM4B, LARGE1, LCA5L, LCP1, LDAF1, LDHD, LETMD1, LHX1, LIN37, LINC01547, LLGL2, LPAR2, LRATD2, LRFN2, LRRC1, LRRC56, LRRC73, LRRN2, LSR, LTBR, LTC4S, LURAP1L, LY6E, LY6G5C,
LYPD3, LYPD6, LYPD6B, LYRM1, LYSET, MACROH2A2, MAFB, MAG, MAGEH1, MAMDC4, MAN2C1, MANEAL, MAP3K3, MARVELD2, MARVELD3, MATN2, MB, MBNL3, MBOAT1, MBTPS1, MCCC2, MCEE, MDM4, MDP1, MEAF6,
MEAK7, MEPCE, METRN, METTL1, METTL2A, METTL8, MGMT, MGP, MICALL2, MICU2, MID2, MISP, MLKL, MLPH, MLYCD, MMP9, MNX1, MOCOS, MOCS3, MOSPD1, MOV10, MPHOSPH8, MPPED2, MPV17, MPZL2,
MR1, MREG, MRPL10, MRPL57, MRPS30, MSMB, MSRB2, MST1R, MSX2, MTA3, MTERF2, MTIF3, MYB, NAAA, NAGK, NAIP, NALF2, NANS, NAT1, NDUFV3, NEBL, NECTIN2, NEK3, NEU1, NEURL1,
NFIA, NFKBIA, NHERF1, NHSL3, NINL, NIPAL2, NKAIN1, NMD3, NME3, NOP10, NOPCHAP1, NOS1AP, NOTCH3, NPEPL1, NPEPPS, NPL, NPNT, NQO2, NRCAM, NRIP1, NSMCE2, NSUN5, NSUN7, NTAQ1, NUBP1,
NUCB2, NUDT13, NUDT14, NUP62CL, NVL, OAS1, OAZ3, OBSCN, OBSL1, ODAM, ONECUT1, OPLAH, ORMDL2, OSBPL2, OSBPL9, OSR2, OTUD1, OVOL2, P2RX4, PACSIN1, PATZ1, PCDH10, PCDHB5, PCK2, PCP2,
PCP4, PCTP, PDE6A, PDGFRL, PDK2, PDLIM1, PDZK1, PERP, PEX11A, PEX39, PEX7, PGAP6, PGLYRP2, PGR, PHLDA3, PHTF1, PHYH, PIGH, PIGP, PIK3C2B, PISD, PITPNC1, PKIB, PLAAT2, PLCG2,
PLD6, PLEK2, PLEKHA6, PLEKHF2, PLEKHG3, PLEKHG4, PLPPR5, PMEL, PMM2, PNPLA4, POF1B, POLD4, POLG2, POLI, POLR3K, POTEB3, POTED, POTEE, POTEG, PPCS, PPDPF, PPL, PPM1J, PPM1N, PPP1R13B,
PPP1R13L, PPP1R3C, PPP1R3D, PPP3CA-DT, PPT2, PRELID3B, PREX1, PRICKLE2, PRIM1, PRMT6, PROCA1, PROM2, PROSER2, PRPF6, PRRG4, PRRT3, PRSS16, PRSS8, PSD4, PSMA5, PSMB5, PSMC5, PTDSS2, PTGR3, PTH2,
PTPN6, PTPRF, PTRH2, PTRHD1, PWWP2B, PXMP4, PYCARD, PYCR3, PYDC1, PYM1, QNG1, QPCT, RAB15, RAB17, RAB25, RAB26, RAB27B, RAB29, RAB39B, RAB40C, RABEP2, RAD51, RAE1, RAI2, RAMAC,
RANBP17, RASEF, RASL10A, RBFA, RBP7, RCCD1, RECQL4, REEP6, REPS2, RERG, RET, REXO5, RGL2, RGS19, RGS22, RHBDD3, RHBDF1, RHBG, RHOD, RHOH, RIBC2, RIDA, RIMBP3, RIOX1, RIPK2,
RIPK4, RLN1, RLN2, RMDN2, RMDN3, RMI2, RMND1, RMND5B, RMP24, RNASEH2A, RNF113A, RNF114, RNF149, RNFT1, RNLS, RPGRIP1, RPIA, RPL10L, RPP21, RPP25, RPS6KB1, RPS6KB2, RSAD1, RSPH1, RTEL1,
RTKN, RTL8A, RTN2, RXYLT1, S100P, SACK1B, SAGE1, SALL4, SARS1, SCAMP5, SCAND1, SCRN2, SCUBE2, SCYL3, SDR42E1, SDSL, SEC11C, SELENBP1, SELENOM, SELENOS, SEMA3B, SEMA4C, SENP8, SEPHS2, SERPINA1,
SERPINA5, SERTAD1, SERTAD3, SESN1, SETDB2, SEZ6L2, SFI1, SFN, SFXN2, SGCG, SGK3, SH2D4A, SH3BP5, SH3GLB2, SHROOM2, SIDT2, SIGIRR, SIN3B, SIPA1, SIX1, SKAP1, SLC10A3, SLC13A3, SLC16A6, SLC19A2,
SLC1A2, SLC22A5, SLC23A1, SLC24A3, SLC25A10, SLC25A21, SLC25A43, SLC27A2, SLC27A6, SLC2A4RG, SLC31A2, SLC35B1, SLC35B2, SLC35D1, SLC35D2, SLC35E3, SLC37A1, SLC38A6, SLC39A11, SLC43A2, SLC4A10, SLC50A1, SLC52A1, SLC52A2, SLC52A3,
SLC6A14, SLC7A2, SLX4IP, SLX9, SMARCD2, SMPD2, SMPDL3B, SNAI1, SNRNP35, SNX29, SOWAHC, SPANXB1, SPATA17, SPATA2, SPATA20, SPATS2, SPESP1, SPHK1, SPIN2B, SPINK2, SPINK4, SPINT1, SPOCD1, SPR, SPRYD3,
SPSB2, SRD5A3, SRGAP1, SSH3, SSR4, ST7L, STAP2, STARD10, STK32C, STMN3, STOX1, STRADA, STX16, STXBP2, STYK1, SULT1A1, SULT1A2, SULT1A4, SULT2B1, SUPT4H1, SUSD4, SWSAP1, SYAP1, SYCP2, SYK,
SYNGR1, SYTL2, TAFA5, TARBP2, TATDN1, TBC1D10A, TBC1D7, TBCC, TBL1X, TBL1Y, TBX2, TCEA3, TCEAL1, TCEAL4, TEAD3, TEDC1, TEKT5, TELO2, TENT5A, TENT5B, TENT5C, TESC, TESK2, TESMIN, TEX14,
TEX2, TEX29, TFF2, TFPI, TFPI2, THBS1, THEM5, THEM6, THNSL2, THOC7, TJP3, TLCD1, TLE3, TLK2, TLNRD1, TMBIM4, TMBIM6, TMC4, TMCO6, TMEM102, TMEM132A, TMEM143, TMEM150A, TMEM150C, TMEM18,
TMEM184A, TMEM185B, TMEM187, TMEM198, TMEM205, TMEM216, TMEM254, TMEM45B, TMEM54, TMEM87B, TMEM94, TMLHE, TMOD3, TMPRSS4, TNFRSF10A, TNFRSF6B, TNNC2, TOM1L1, TOR3A, TPBG, TPTE, TRAP1, TRAPPC2L, TRAPPC4, TRAPPC6A,
TRH, TRIM25, TRIM27, TRIM37, TRIM45, TSACC, TSEN54, TSFM, TSHZ1, TSLIG1, TSPAN1, TSPAN5, TSPYL5, TST, TUBD1, TYW2, UAP1L1, UBALD1, UBE2V1, UBL3, UCP2, UGT2B15, UGT2B17, ULK3, UPK2,
USP43, USP51, UTP18, VAMP5, VCX, VCX3A, VIPAS39, VIPR1, VPS11, VPS18, VPS33A, VPS37C, VRK2, VRK3, WBP1, WDR24, WDR4, WDSUB1, WFDC2, WIPF1, WNT2B, WWP1, XYLT2, YPEL3, ZBED10P,
ZBTB8A, ZC3HAV1L, ZCWPW1, ZFAND2A, ZFP1, ZFP69, ZFYVE19, ZGPAT, ZHX2, ZNF16, ZNF165, ZNF185, ZNF20, ZNF233, ZNF239, ZNF250, ZNF394, ZNF418, ZNF433, ZNF442, ZNF485, ZNF486, ZNF516, ZNF564, ZNF57,
ZNF572, ZNF627, ZNF630, ZNF675, ZNF676, ZNF688, ZNF783, ZNF785, ZNF84, ZNF85, ZSWIM5

Targets supported by Microarrays, PAR-CLIP (78):
ABHD12 ADGRG6 AMZ2 ANKRD46 APEX2 ATP6V0A2 BRI3BP CERS2 CHMP4C CLDN4 CPNE3 CSDE1 CSTF1 DGKE DSCC1 DYNLT3 E2F6 EEIG2 ELOVL2 ENPP5 ESYT1 FAM217B FAM241A FBXO21 FOXA1
FRK FUCA2 GAREM1 GCH1 GDAP2 GNA13 GPATCH2 H3-3B H3C11 H4C8 HMGB3 HOOK1 HSPB8 ICA1 LAMTOR5 MAP3K8 MPP7 NBN NELFCD NEO1 NR4A2 OSGIN2 PARD6B PEX13 PHACTR2
PIGV PLPP3 PRKAR1A PRR5-ARHGAP8 PTER RAB30 RASSF8 S100A11 SCPEP1 SLC35A1 SLC35D4 SLC39A8 SLC66A3 SMURF2 SPTLC2 TACO1 TMEM97 TNFRSF11A TOB1 TRMT2B TSPAN13 VTI1B ZFHX3 ZNF217 ZNF329
ZNF681 ZNF695 ZNF91

Targets supported by Microarrays, qCLASH (2):
- TDG (thymine DNA glycosylase)
- TPK1 (thiamin pyrophosphokinase 1)

Targets supported by PAR-CLIP (941):
TACR3 SAR1B PJA2 GOSR1 HNF4G LIF ITGA3 WDR3 DOP1A IFIT2 FNBP1 DPY19L1 RBMX ASPH NEMP1 RBM23 METTL9 PPP1R16A MICB BNIP3 HP1BP3 DOCK8 SERP1 INTS8 ZNF605
ERAP2 PCBD1 PLCXD2 CHORDC1 TRUB1 LRCH3 KIF23 HNF1B RHOB POR ZBED11 POFUT1 SAMD4A SYF2 APPL1 SMARCC1 CDADC1 NSMF CENPK NCOA5 YBX1 GNA12 MAP4 PHF14 TTLL4
CSNK2A2 GTF2H3 TFCP2 DNAJA1 NOC3L ZNF320 FAM111A IL7 ZNF134 PRPF38B IGF2 GATA2 CCNG1 LRAT DAZAP2 BTBD1 CXCL1 TMEM147 TCF7L2 HMGXB3 CTDNEP1 ALKBH4 C17orf75 MED23 SNX11
ZNF563 ARMC1 ORC4 EMP1 MAPK14 DENND2D BAZ2A ZNF714 LAS1L CXADR PRPF4 LRIG1 MTHFD2 ZC3H6 DNAJC7 RNF213 TXLNB ZNF678 WDR5B BACH1 TULP4 PDE4D COPRS ZNF680 FBXO5
MYO9B SIX2 AIMP1 TNKS2 PDE7B CCDC191 IRAK1BP1 MRGBP ARL15 SRGAP2C MACC1 CPNE7 PAICS CDK14 FAM219B AIDA RGP1 USP46 DNAJC10 MED30 DESI2 SPTA1 CLASRP SPCS3 ZRANB1
TCF4 NKX2-2 SMC3 CEP44 MMD TCN1 SS18 SSH2 PAWR GALNT7 CSRNP1 DCAF7 NTRK2 ORMDL1 ARL14EP CSNK1E BHLHE40 SNRK POU2F1 RBM28 SLFN13 NOCT HSBP1 RTF1 ZFAND1
FH AQR ZXDA SKAP2 USF3 GLS MEX3C NUMA1 CD22 UBR1 SSNA1 EMSY KDM6A ADPRH TRA2B PPM1B IRF4 LRRC70 POMT1 NFIB ST6GAL1 WDR37 CHCHD4 MMP14 BRD2
KDM5A EED NECAP1 DPF1 EYA3 SON CYB5D1 ITGB3 NACC2 ERI1 PABPC3 MS4A14 GTSF1 STRN3 CALCOCO2 ZFP62 NLRX1 IL18R1 TLR10 ZNF484 BSDC1 ECPAS WEE1 ERICH1 MICAL3
NEXN DDX17 BCAP29 BLTP3B CD58 ARFIP1 PFKM EIF4ENIF1 CHML EGF FNBP4 ZNF160 TKT PER2 LZIC ZDHHC21 ERRFI1 MAPRE3 SNRNP40 ACVR1B NASP TRNT1 EGR1 EFHD2 MEX3D
RAN NUDCD1 IFT172 PABIR3 SGPP2 MEF2C PDIA3 USP33 PDK1 OAS2 RAPGEF2 LRRC37B SMIM7 TRIM71 SAP18 ZNF264 GPBP1 SETX SNRPD3 NR4A3 BKGD SYT4 MISO1 SEC24B ZNF791
ZNF436 XPO4 TMEM135 TRIP13 PA2G4 HDAC4 IGF2BP2 PGS1 TBC1D31 LRP10 TTC9 MAFK SAMD5 PAH BNIP2 C11orf58 CBFB ACBD3 NECTIN4 CNOT1 MAPK7 SRP9 PLCL1 UBE2E2 IKZF2
RND3 SYT6 CUL4A CSRNP2 POU2AF1 CNOT4 PBK ZNF697 TXNDC12 CALR KIF2A TRAF6 CLDN12 COA1 TIMM50 MELK PSMD4 CDK2 SEC14L1 KPNA4 SNX27 TNRC6A CLN6 FLNA INTS14
IFT74 PPM1G SLC4A3 SIGMAR1 ACP1 GMCL1 LSM5 ADAM17 NUP153 POT1 C1GALT1 CMPK1 FXR1 SOCS4 TTBK2 STIM2 DDX42 HNRNPH3 FBXO33 KLHL28 AP1G1 ASXL2 DNAJC13 COL3A1 USP53
MRO DCPS NSD2 MSN TSKU BPNT1 TTC33 PABPC4 CS HUS1 FBN2 ZBTB38 KBTBD8 KDM5B ATP5F1A TM4SF1 YWHAZ ESCO2 BAZ1B CDK13 RALB MECP2 TRIM65 ERCC4 RETREG3
MCTP2 PHAF1 RPL15 FIGN MINPP1 JAG1 TMED5 RPL35A KCNC4 SBNO2 LITAF NUP54 RPS13 CHST15 AGFG2 HPRT1 FOXB1 SARAF CTBS ZRANB2 THRAP3 RAB35 INO80 ZMAT2 NFX1
ZNF587B RARS1 SLC30A7 B4GALT5 KLHL33 GINM1 CCNL1 CISD1 ZMAT3 ZNF766 SLC25A53 CHURC1 TMED10 PRDM1 SAMD12 ANKLE2 GTF2H5 CD99 RAB31 ORC2 MFSD8 YY1 CLSTN1 ZBTB21 PEG10
SCD5 CEP97 SNRNP70 LDAH TIPARP PPHLN1 VHL NDUFS6 ADAM20 SIPA1L1 IFIT5 MB21D2 VPS26A ABHD17B CDC23 TACC1 SMIM15 AP3D1 HS6ST2 H3C12 MAP3K5 TNKS COPB2 SUCNR1 SUMO3
TUBA1B C5orf22 LRIG3 SRCAP GDA DLAT HUWE1 DBN1 TMEFF2 ITSN2 ABRAXAS2 KIF20B SLC25A32 KLHL14 PITX2 EPB41 NUCKS1 RELL1 ATXN7L3 POGLUT2 MRPL13 SPRTN ELK4 NRP2 H1-0
CBX5 NHLRC3 ALDH7A1 GINS1 MRPS21 OCIAD1 FEZF1 KAT7 FHL1 ARHGEF3 ZDHHC5 BNIP3L TGS1 CRTC2 IKBIP APOBEC3G DENND11 ST7 DIS3L2 GDI2 TSLIG2 KARS1 HEXA ACVR2A HNRNPU
BRWD1 SP100 HSPA8 ZNF195 C6orf62 SCARB1 CDKN1B TMEM38B SNTB1 UBAP2L CKS1B PPIF CCNG2 ZNF721 ZNF141 UTP23 TTC6 VPS45 PPP1R8 ZNF749 VBP1 DIDO1 MGAM2 ZNF143 PLCB3
CTSL TMEM184C C1QL1 NEDD1 RNASEH1 RAPH1 UTP20 FZD2 PTGS2 NRROS CDKN1A MRPL18 WASHC3 ESF1 TPD52 YIPF4 IARS2 INTU NFKB1 MTF2 UXS1 LACTB S100PBP QSER1 NHLH2
AUP1 MTCH2 AZIN1 PGBD4 HDAC2 SPAG5 SHPRH ORC6 UBTF EFNB1 HOXA9 CCT2 PHF5A ZNF507 HIST1H3B MSANTD4 EDIL3 FBXL2 EIF1AD ZNF850 NDUFAF5 GK5 ZNF519 EFCAB14 CCR5
PRICKLE1 AEBP2 MBTPS2 METAP2 UBA1 PRAG1 DYRK3 ABHD10 FBXL5 PAXBP1 HMGCR NR1D1 ZIC5 FUBP3 ZDHHC23 RIMBP3B PTPRC LIMA1 BRK1 ZNF518A TSPAN6 EIF3CL PRKAB2 AP1S3 H4C3
PNPLA2 ARHGAP11A RALGPS2 HERPUD1 RAET1L RASSF5 CHD4 MLX SMC6 EIF2S1 SNAPC5 RTN4 UMPS ITGAV EP400 LIMCH1 SYNPO RIN2 PHKA2 FAM161A SF3B3 ZNRF3 UBE3A CSGALNACT2 ZNF432
KIF3C LYSMD3 RBCK1 PBLD NDUFAF6 CCDC82 ARK2N PRELID1 CAP1 TNFAIP8 NUAK1 RINT1 ZBTB40 CTH DGKH MXI1 ZNF830 ZSCAN22 DENND4A EXOC8 DUSP10 PGM3 ALS2 EIF3E CRYM
VIM TUBA1C SNX10 MMRN1 ATP6V0D1 SNX31 FOSL2 USP19 SLC7A1 JMJD1C BET1 AHR BRIX1 CISH BCL11A ENTPD1 CDK5RAP1 RCN2 USP40 TTC7A TP53INP1 ETV1 CARMIL1 NFXL1 CYP51A1
ZNF614 TMPRSS2 GSTCD CEMIP2 CDS2 TGIF2 MAT2B HDLBP RHOA GCNT1 WTAP YPEL1 C9orf72 ANAPC7 ZNF670 TLR3 ZNF716 GOLM1 PTPN22 PRKX SRPK1 TSPYL1 WARS2 SASS6 HIBADH
RTKN2 ZNF81 PSMD3 POU3F3 IQSEC2 RNF227 ZFX ENSG00000204422 TUT1 HIVEP1 TUBA1A FEN1 KMT2E ATP6V1A ZDBF2 CHPT1 CD38 PTPN9 BRPF1 SERINC1 WIPF2 ATG12 C3orf38 NCAPD2 MCU
VAMP2 USP13 CXXC4 PFN2 RAB2B UBE2A CROT IVD IL10RB AFF1 INHBA LIN28B C22orf39 TM7SF3 ETV3 GRPEL1 PHC2 NME1 ABHD5 TRMT10C ZMYND8 ARL8B SLC9C1 ARL8A FLVCR1
ETFBKMT ZNF362 CLHC1 BLOC1S6 COMMD2 FHIP2A ARID1B ATG9A VGLL4 EMC2 SLC16A1 ZNF35 HDIP1 TBPL1 VCAN C1RL NDN WDR5 FOXO1 DNM3 GPNMB LIG4 SEC22A TMEM161B KMT5A
ZNF33A TRIM58 TLK1 GNAI1 PSMG1 FRAT1 TOMM34 SELENOI UTP4 MTBP RCOR3 PHF6 RAB1A GOSR2 KDELR2 C1QBP ZNF280D TRMT11 RBPJ RBM17 WBP11 BRD10 YEATS4 TMEM43 TUBGCP4
PRPF8 ITPRIPL2 NCAPH ADRB1 CXCL8 RPN2 SNRPA1 WDFY1 KLHL8 TMED7-TICAM2 RBMS1 GPCPD1 NUP37 ZXDB CLASP2 USP37 MIB1 MCM4 BEX4 PTK2 GYG1 FZD8 CA13 ZNF460 EXOSC9
PARPBP CD200R1 SLC11A2 TCF12 PLEKHA2 POLR3G BCL3 CHUK ZDHHC20 PPP1R9B ULBP2 HOXC6 ZKSCAN1 RNF2 CCNT1 FBXO45 RUNX3 MTMR9 ZNF275 ABCF1 ACYP1 WDR82 PPP1R2B DNAJB4 CIITA
FXN PAQR3 IRF1 MRPS9 MALT1 ZFP64 STS MT-CYB RC3H2 HIRA LRRN1 OSTM1 RPS27A GSK3A MBP RIT1 GJA1 ZNF385C COQ10B ZNF280B HLA-DPA1 SENP6 MARCHF6 ANP32A RBM39
RDH11 PCGF6 PRPF39 CRK HIC2 PSEN1 EIF2B1 SLC29A2 NUP58 PICALM MASTL DMAC2L DDX3X RHEBL1 CBLB EIF2AK2 CARD8 RABGGTB ZNF706 KLHL5 DUSP12 ILRUN KIAA1143 SLC15A4 CASP7
MLF1 ELOVL5 KLHL20 COQ2 SEPTIN7 PITRM1 ITGB1 RPS20 RAF1 SERTAD2 CCDC137 NOP58 PTPN2 SFPQ DSC2 OSBPL10 CDC5L DCBLD2 PDP1 ZNF354C CUX1 SYNRG COG2 ESD ANXA1
SBF1 ZNF737 SLC35E1 UBN1 PXK ATXN7-1 B2M CLNS1A ATP13A3 MTA2 WDR59 PRDX1 F8 AFAP1 RBM47 STAG2 EIF3H TBC1D14 CSF2RB CLCC1 OTUD4 DOCK10 RAB3GAP1 DRG1 HPF1
CMTR2 ZNF429 ZNF518B MGST1 INO80D EIF4A1 PSMF1 PDCL3 ELOC PEX2 ATG4D EIF4G1 DHCR24 CENPL RPL37 SACS

Targets supported by PAR-CLIP, qCLASH (5):
ENTPD7, H2AZ2, LONP2, QARS1, SIKE1

Targets supported by qCLASH (20):
- ZCCHC3 (zinc finger CCHC-type containing 3)
- VPS37B (VPS37B subunit of ESCRT-I)
- PSAT1 (phosphoserine aminotransferase 1)
- WDR45B (WD repeat domain 45B)
- CYTH3 (cytohesin 3)
- ANKRD33B (ankyrin repeat domain 33B)
- RIOK3 (RIO kinase 3)
- GPHRB (golgi pH regulator B)
- MT-ND5 (mitochondrially encoded NADH dehydrogenase 5)
- XRN2 (5'-3' exoribonuclease 2)
- MT-ND2 (mitochondrially encoded NADH dehydrogenase 2)
- DDX3Y (DEAD-box helicase 3 Y-linked)
- MT-ATP6 (mitochondrially encoded ATP synthase 6)
- ALDH1A3 (aldehyde dehydrogenase 1 family member A3)
- EZR (ezrin)
- FSTL1 (follistatin like 1)
- NRDC (nardilysin convertase)
- SSH1 (slingshot protein phosphatase 1)
- PCMTD1 (protein-L-isoaspartate (D-aspartate) O-methyltransferase domain containing 1)
- EREG (epiregulin)

microRNA: hsa-miR-374a-5p
